Compound: treprostinil
Species: Homo sapiens
Database: Probes & Drugs

Targets (7):
- PTGIR (prostaglandin I2 receptor): agonist; biochemical pActivity 8.72; cellular pActivity 8.72; drug target
- PPARD (peroxisome proliferator activated receptor delta): agonist
- PTGDR (prostaglandin D2 receptor): agonist; biochemical pActivity 8.4; cellular pActivity 9.22
- PTGER3 (prostaglandin E receptor 3): agonist; biochemical pActivity 5.6
- PTGER4 (prostaglandin E receptor 4): agonist; biochemical pActivity 6.4
- PTGER1 (prostaglandin E receptor 1): agonist; biochemical pActivity 6.7; cellular pActivity 6.54
- PTGER2 (prostaglandin E receptor 2): agonist; biochemical pActivity 8.4; cellular pActivity 8.21
